# dehydroascorbic acid transport

Organism: Macaca mulatta
Source: Gene Ontology annotations
Aspect: biological process
Evidence codes: IBA biological aspect of ancestor; IEA electronic annotation

The directed movement of dehydroascorbate into, out of or within a cell, or between cells, by means of some agent such as a transporter or pore. Dehydroascorbate, 5-(1,2-dihydroxyethyl)furan-2,3,4(5H)-trione, is an oxidized form of vitamin C.

Genes annotated directly (7):
- LOC715795 (solute carrier family 2, facilitated glucose transporter member 3): involved in, IEA; IBA
- SLC23A1 (solute carrier family 23 member 1): involved in, IEA
- SLC2A1 (solute carrier family 2 member 1): involved in, IEA; IBA
- SLC2A10 (solute carrier family 2 member 10): involved in, IEA
- SLC2A2 (solute carrier family 2 member 2): involved in, IBA; IEA
- SLC2A3 (solute carrier family 2 (facilitated glucose transporter), member 3): involved in, IEA; IBA
- SLC2A8 (solute carrier family 2 member 8): involved in, IEA

Genes annotated directly: involved in, IBA (4):
SLC2A9, SLC2A7, SLC2A4, SLC2A5

Identifier: GO:0070837
Synonyms: dehydroascorbate transport
Parent terms: is a vitamin transport
